Organism: Homo sapiens
Source: miEAA, GO Annotations indirect mature

microRNAs (158):
hsa-miR-148a-3p hsa-miR-8081 hsa-miR-3613-3p hsa-miR-6855-5p hsa-miR-1281 hsa-miR-193b-3p hsa-miR-130a-3p hsa-miR-181b-5p hsa-miR-194-3p hsa-miR-3912-5p hsa-miR-3681-3p hsa-miR-3670 hsa-miR-320d hsa-miR-587 hsa-miR-2355-3p hsa-miR-30e-5p hsa-miR-329-3p hsa-miR-215-5p hsa-miR-454-3p hsa-miR-30a-5p hsa-miR-192-5p hsa-miR-4682 hsa-miR-563 hsa-miR-6827-3p hsa-miR-142-5p
hsa-miR-4646-3p hsa-miR-7974 hsa-miR-6881-3p hsa-miR-132-3p hsa-miR-3176 hsa-miR-301b-3p hsa-miR-4757-5p hsa-miR-150-3p hsa-miR-5590-3p hsa-miR-6792-3p hsa-miR-6857-5p hsa-miR-3170 hsa-miR-30d-5p hsa-miR-181a-5p hsa-miR-128-3p hsa-miR-340-3p hsa-miR-6829-3p hsa-miR-548at-5p hsa-miR-2116-3p hsa-miR-1269b hsa-miR-3161 hsa-miR-6878-3p hsa-miR-1269a hsa-miR-4776-5p hsa-miR-4684-5p
hsa-miR-3138 hsa-miR-6771-3p hsa-miR-199b-5p hsa-miR-4731-3p hsa-miR-421 hsa-let-7b-5p hsa-miR-6857-3p hsa-miR-6744-3p hsa-miR-362-3p hsa-miR-30b-5p hsa-miR-6875-3p hsa-miR-216a-3p hsa-miR-4295 hsa-miR-301a-3p hsa-miR-3922-3p hsa-miR-1-3p hsa-miR-4643 hsa-miR-4786-5p hsa-miR-877-3p hsa-miR-4474-3p hsa-miR-320b hsa-miR-18a-3p hsa-miR-212-3p hsa-miR-631 hsa-miR-4711-5p
hsa-miR-4699-3p hsa-miR-4704-5p hsa-miR-603 hsa-miR-7114-5p hsa-miR-6749-3p hsa-miR-1284 hsa-miR-4642 hsa-miR-181c-5p hsa-miR-30c-5p hsa-miR-3619-3p hsa-miR-3171 hsa-miR-335-5p hsa-miR-31-5p hsa-miR-193b-5p hsa-miR-4740-5p hsa-miR-4282 hsa-miR-492 hsa-miR-27a-3p hsa-miR-27b-3p hsa-miR-484 hsa-miR-3666 hsa-miR-448 hsa-miR-513a-5p hsa-miR-26b-5p hsa-miR-548c-3p
hsa-miR-501-5p hsa-miR-4495 hsa-miR-4452 hsa-miR-4778-3p hsa-let-7e-5p hsa-miR-455-3p hsa-miR-320c hsa-miR-19b-3p hsa-miR-124-3p hsa-miR-3661 hsa-miR-19a-3p hsa-miR-4789-5p hsa-miR-152-3p hsa-miR-660-3p hsa-miR-380-5p hsa-miR-4691-5p hsa-miR-199a-5p hsa-miR-130b-3p hsa-miR-4800-5p hsa-miR-1825 hsa-miR-340-5p hsa-miR-6890-5p hsa-miR-155-5p hsa-miR-1288-3p hsa-miR-6791-3p
hsa-miR-22-3p hsa-miR-92b-3p hsa-miR-1245b-3p hsa-miR-491-5p hsa-miR-615-3p hsa-miR-183-3p hsa-miR-3976 hsa-miR-3145-3p hsa-miR-26a-5p hsa-miR-9-3p hsa-miR-3941 hsa-miR-5193 hsa-miR-5683 hsa-miR-8485 hsa-miR-16-5p hsa-miR-599 hsa-miR-4429 hsa-miR-4802-3p hsa-miR-4999-3p hsa-miR-28-3p hsa-miR-181d-5p hsa-miR-942-3p hsa-miR-320a-3p hsa-miR-101-3p hsa-miR-29b-2-5p
hsa-miR-4801 hsa-miR-21-5p hsa-miR-140-3p hsa-miR-1296-3p hsa-miR-148b-3p hsa-miR-4733-3p hsa-miR-4515 hsa-miR-4450

microRNA set: L-serine transport (GO:0015825)
